Relations of Homo sapiens SERINC1 in curated interaction databases, through Pathway Commons

SERINC1 interacts with ABAT (BioGRID) [PMID 33961781]; ADGRE5 (IntAct/BioGRID) [PMID 28514442, 33961781]; ADGRG5 (IntAct/BioGRID) [PMID 28514442, 33961781]; AGPAT3 (IntAct/BioGRID) [PMID 27173435]; AQP9 (IntAct/BioGRID) [PMID 32296183]; ARL15 (IntAct/BioGRID) [PMID 27173435]; ASGR2 (IntAct/BioGRID) [PMID 26186194, 28514442, 33961781]; AVPR2 (BioGRID) [PMID 33961781]; C5AR1 (BioGRID) [PMID 33961781]; CCR6 (BioGRID) [PMID 33961781]; CMTM5 (BioGRID) [PMID 33961781]; CREB3 (IntAct/BioGRID) [PMID 21516116]; CYP39A1 (IntAct/BioGRID) [PMID 21988832]; EFNB2 (IntAct) [PMID 28904190]; FFAR3 (IntAct/BioGRID) [PMID 32296183]; FZR1 (BioGRID) [PMID 33306668]; GNB2 (IntAct/BioGRID) [PMID 28514442]; GPR17 (BioGRID) [PMID 33961781]; GPR42 (IntAct/BioGRID) [PMID 32296183]; GPR89A (BioGRID) [PMID 28514442]; GPR89B (IntAct/BioGRID) [PMID 28514442]; GPX8 (IntAct/BioGRID) [PMID 32296183]; HNRNPH1 (BioGRID) [PMID 26760575]; HTR2C (IntAct/BioGRID) [PMID 28514442, 33961781]; IFT20 (BioGRID) [PMID 33961781].
SERINC1 interacts with IGF2R (BioGRID) [PMID 22939629]; ILF3 (BioGRID) [PMID 22939629]; IPPK (IntAct/BioGRID) [PMID 28514442, 33961781]; LGALS3 (IntAct/BioGRID) [PMID 28514442, 33961781]; LMBR1L (BioGRID) [PMID 31073040]; LPAR1 (IntAct/BioGRID) [PMID 26186194, 28514442, 33961781]; MAK (IntAct/BioGRID) [PMID 21988832]; METTL9 (IntAct/BioGRID) [PMID 27173435]; NCLN (IntAct/BioGRID) [PMID 27173435]; NDUFV3 (IntAct/BioGRID) [PMID 28514442, 33961781]; NOMO1 (IntAct/BioGRID) [PMID 27173435]; P2RY8 (IntAct/BioGRID) [PMID 26186194, 28514442, 33961781]; PAX8 (IntAct/BioGRID) [PMID 20195357]; PCNA (IntAct) [PMID 26030842]; PRKAB2 (BioGRID) [PMID 31900314]; RIGI (BioGRID) [PMID 32513696]; SAMM50 (BioGRID) [PMID 22939629]; SLC18A2 (BioGRID) [PMID 33961781]; SLC1A5 (IntAct/BioGRID) [PMID 28514442, 33961781]; SLC22A16 (IntAct/BioGRID) [PMID 28514442, 33961781]; SLC22A4 (BioGRID) [PMID 33961781]; SLC22A9 (IntAct/BioGRID) [PMID 28514442, 33961781]; SLC2A12 (IntAct/BioGRID) [PMID 28514442, 33961781]; SLC9A6 (IntAct/BioGRID) [PMID 28514442, 33961781]; SLC9A8 (BioGRID) [PMID 33961781].
SERINC1 interacts with SPPL2B (IntAct/BioGRID) [PMID 28514442]; SYNE4 (IntAct/BioGRID) [PMID 28514442, 33961781]; TACR3 (BioGRID) [PMID 33961781]; TAF9 (IntAct) [PMID 20195357]; TAS2R19 (BioGRID) [PMID 33961781]; TFCP2 (IntAct) [PMID 20195357]; TMCO1 (BioGRID) [PMID 22939629]; TMEM120A (IntAct/BioGRID) [PMID 27173435]; TMEM120B (IntAct/BioGRID) [PMID 27173435]; TMEM63A (IntAct/BioGRID) [PMID 28514442, 33961781]; TP53 (BioGRID) [PMID 32807901]; TRIM67 (BioGRID) [PMID 36215168]; UNK (BioGRID) [PMID 25737280]; VIPR2 (IntAct/BioGRID) [PMID 28514442, 33961781]; VPS18 (IntAct/BioGRID) [PMID 26496610]; ZMYND10 (IntAct/BioGRID) [PMID 21988832].